SP5 (Sp5 transcription factor) (part 1 of 4)
Homo sapiens, TFLink, small- and large-scale evidence

Targets (14146):
NLRP1, ZNF256, KDM5A, SND1, FDX1, SMC4, CRB1, ZNF488, HPGD, CALML6, PLEKHF2, CNOT4, MYL9, SCN3B, TAPBP, FKBP8, RBM42, LRRC7, USP6NL, TMED7, FNDC4, HES4, HLA-F, SPON1, PIGQ,
IDS, PSMB10, MAPDA, TP53, WIPI2, AQP5, COX20, FRMD8, IGLJ1, ITGAV, RRP8, DDX3Y, FKBP11, AGT, VDAC3, PHKG2, LDHC, AHRR, GZF1, COG4, EFNB2, SNX14, SLC2A5, KCTD3, FBXO6,
IKBKE, PPM1L, CHEK1, RIN1, XRCC5, ZNF79, PPP1CC, UBN1, ACYP2, DPP10, PARVA, KLC4, HMGB1, SACK1G, WIPF2, ZNF587B, GLI2, CPPED1, MUL1, DNAI7, GALE, ZC3H7B, HDGFL2, TIPE1, SALL2,
ATP13A2, GRB10, ZNF92, MIOS, HAS1, CDC42EP1, EHD2, SYNJ2BP-COX16, MED10, MAP4K5, ZNF440, KRT14, THSD7A, WHR1, ETNPPL, STAU1, RBAK-RBAKDN, TOR3A, SLC11A1, SLC2A10, SLC25A44, TRIL, PKD1L2, ANKRD60, SLC23A1,
NFATC3, FOXK1, MITF, STRADA, LY6G5C, IL17B, NAT14, TMBIM4, SMCHD1, BIRC7, CRNKL1, PHF12, MTAP, SCD5, ZNF141, PPP1R9B, GNPDA1, ALDOC, GPC2, RPUSD2, CYLD, PPP1R8, CHID1, ANAPC11, IFT22,
DENND2A, IFT27, RNFT2, MRLN, SAMD3, ZNF766, PLD4, MAT2A, SETD3, CYP1B1, TTLL9, ABCD3, ARHGAP19, ZNF749, RPP21, ZC3H11A, COX7C, FOXC2, RASSF3, MAPK7, NR4A1, TBCD, CILK1, PAQR4, PCED1B,
PPIL3, METRN, POU2AF1, LRRC23, GAST, ISM1, TRPC4, MTHFR, NTMT1, APOBEC1, SH2D3C, TRIP6, FBRS, INPPL1, SEC22A, ORAI2, CRLF1, ERBB2, DYNLT4, GLIS3, ARL8A, ZNF407, CACNA1C, ABCC8, MEIS2,
ZFAND4, SLC41A1, ZDHHC3, RNF103, ERGIC2, CNTNAP2, ALDH1B1, MT1E, ASPM, ACAD11, SRXN1, TPPP, UBA5, CDHR1, CHST5, FRY, SHTN1, MED12, MPO, EXTL3, IQGAP1, FBXL7, UHRF1, FKBP5, LTV1,
MLEC, VWA3B, UNC13B, HK1, SYT6, RIIAD1, FAM135B, MAGIX, HRAS, HEATR3, CLDND1, CES5A, SEPTIN11, TAF3, PLP1, MINPP1, SLC38A2, SLC2A1, KIAA1614, DIP2C, ASIC3, SPNS1, SCGB1D1, TMEM26, AUH,
BOLA3, SEC14L3, GET1, GGT6, CAPS2, TXNDC9, OLFM2, DPEP1, CDKL5, TNXB, AAK1, EIF2B3, ZNF800, POLRMT, KCNH2, MLC1, DDIAS, BCL2L14, ZNF827, SGSM1, RPRD2, NPAS3, CAPN7, TOMM5, TCEAL1,
PPP2R2D, LCMT1, COX7A2L, PROCA1, IL17RB, ZNF285, HNRNPUL2-BSCL2, CDC27, KRTAP5-2, ACSS3, MYH11, RPS12, GPATCH2L, FBXO5, ARL2-SNX15, LIN7C, SYT5, DLX4, AVPR1B, UTP6, KBTBD4, SPAG7, HRCT1, JMJD7, ARL17A,
UROD, DUSP9, GNL1, CPLANE1, BRD4, COPS2, GFUS, ARFIP1, LDLR, CDO1, SATB2, SLC2A13, SRMS, ABCB9, ZSCAN20, C20orf96, NOL4, RIC8B, ARFGEF2, METTL18, SECISBP2L, FRMD5, ZCCHC14, ECSCR, LRRC47,
GJB3, AP3D1, DLX1, RAB21, MISP3, GART, THAP11, RBM27, NOL9, NDUFB7, IL1RAPL2, TSPYL2, IDUA, NUMBL, LY75, SFMBT1, ZNF430, STAT4, UPF2, MAP3K13, SYVN1, TRIM33, ARF5, SERPINI1, C1orf74,
SDHB, LAMP3, RAB3GAP2, JAG2, ZNF236, PHYKPL, PLEKHA3, LMAN1L, ZNF200, CSF3R, CCDC150, FGF1, GSTO1, YBEY, FNDC11, PIK3R5, DNAJB5, ZNF792, ATAD3C, SHFL, HROB, BACH1, PUM1, CLDN11, PRP4K,
NOP2, CLCN4, DCAKD, FLACC1, SPACDR, EZH1, ANKRD36, COL24A1, RANBP1, PDCD11, CDON, CIPC, PRKAR2B, PSMD8, SRGAP2C, PAMR1, TMEM117, PHAX, RCE1, NPHS1, RCAN2, CENPC, ZNF354B, HARBI1, MRPL15,
SLC35D2, TTC13, CCK, RPH3A, SERPINF1, EP400, S100A10, BAIAP2, NHERF1, NPHP1, CALY, CFAP96, SLC26A11, SLC26A6, GPBAR1, ABCC10, TYRO3, MAP3K14, CD99, TMEM168, DAZAP1, TCEA2, KAT2A, ZNF487, CNOT6L,
ZNF81, MPHOSPH10, TIMM13, SRRT, MPV17L, HMGCS2, CHRNB2, IL16, ATG3, STAG2, RRM2B, C19orf38, TRIP13, SMAD7, UNC13A, BRAP, USP46, USO1, PLK3, IRF2BPL, ARGLU1, DUSP8, RTN4R, S100A13, RPS11,
UBE2C, LZTR1, CARD10, FAM171B, HTR5A, MARCHF8, ZNHIT2, MEX3C, LST1, COQ10A, G2E3, GDAP2, KMT2B, HINT1, UPP1, VASH1, MAMSTR, NSMCE4A, ALKBH3, FSAF1, MZT2B, PYM1, PCSK9, GDF9, CSNK1D,
EFR3B, AP1G1, CEP57, FGD3, VRTN, ZRANB3, RBM25, MTHFS, DALRD3, PNLIPRP2, NSL1, C12orf76, H2BC21, NT5C2, EIF2AK1, MRPS26, PGBD4, RPUSD1, TCP11L2, GRTP1, TAFA5, STAT5B, NPAS4, GAS2, BCAN,
LSM2, UBR4, IRGQ, FOXA3, ENDOD1, GPR107, NUDT19, KSR1, ZNF599, CLCN2, FBXO46, IDE, SENP6, MDH1B, MED26, MAPK13, USP1, ESF1, SPSB1, GAREM2, TTLL3, U2SURP, NFIX, EGR1, PLAGL2,
SLC22A5, RNF207, TMEFF2, PRKCB, CDK8, TMEM266, PDK2, FEZ1, EIF4H, TPRN, ZNF343, PHF19, CCN5, TRMT5, TMEM181, ZNF580, NPR1, ODF2L, B4GALT2, F8, CRLF2, ZDHHC6, PRPSAP2, UBR5, SPATS2L,
OSMR, MRPL10, OTUD6B, MCEE, MAPK9, PSD4, SETD4, SYT2, DCK, SIAE, SETX, UBL5, FOXF2, OCEL1, WBP11, SCN4B, ZNF613, KPTN, TGM5, KIF9, MC5R, SLC35G2, FASTKD2, FAM216A, SF3B6,
CNOT10, SLC8A2, STARD10, OVCA2, C1orf167, EXOSC8, DDX52, MRPL43, TMT1A, TSPAN14, DENND2B, PAH, SF1, PLD3, TRIM44, ADAM11, TRIP10, TH, EFCAB9, MICU3, CIZ1, UBA3, ORC5, UBE2T, LIPH,
IFT57, TSPAN4, AKT2, MIEF1, AJAP1, PHLDB3, RERE, CASP3, GPX3, ZDHHC18, AACS, ZFTRAF1, PSME1, ATP8B1, CYP51A1, PTPRK, ECD, MAB21L4, SMARCAL1, CCDC127, AP1M2, DNAAF1, HDAC8, METAP2, DCLRE1A,
MAP2K4, CHST10, RAPGEF6, PSMD3, PES1, LRRC63, POP4, TWIST1, GTPBP8, KIF18B, ASH2L, ZBTB11, CATIP, DHCR7, TCHP, ANXA11, TBP, ZNF148, ZFP36, GM2A, POU6F1, PPARGC1B, PUM3, PCYOX1L, C1QA,
RNF152, GALNT4, DYNLT1, EIF4A1, C1QTNF4, HAGHL, OXSR1, UBE2D1, SPATA7, MYNN, RNF167, FTH1, ACY3, TEX261, SETD7, PRDX2, HAUS2, SMCR8, GAL3ST4, STX2, FGFBP2, PPP1R35, ANKH, TTK, SLC23A2,
KLF11, CD3D, DLX5, RASL12, C4orf33, CPNE3, FAM209B, PPEF1, HYI, RNASE12, ZNF623, SLC38A12, PERM1, AP3S1, MTRES1, GPC3, DCHS2, NSUN7, CDR2L, ZSCAN9, PGAP4, CARD19, SLC35F1, FBXL2, ZRANB2,
SEC62, ADGRE2, TYW3, GFY, IQUB, IL1B, LRRC75A, PLEKHO1, ZNF414, ACADS, NEK4, ASXL2, BAP18, NRL, SUCLA2, QPCT, IGFBP3, ACOX2, PCBP2, ZBTB42, PRSS16, TMEFF1, HNRNPAB, OPRD1, EGLN2,
NLK, SRFBP1, TRAV12-2, RPH3AL, SOX5, LRATD1, COL18A1, PAX8, HEBP1, RET, SERHL2, PRDM5, PARP1, TRIM47, ERICH6B, MS4A18, ACTG1, SNORC, EEF1AKMT1, PTPRB, C3, DET1, SGPP1, GRM6, IGLV2-11,
FUNDC2, CLPX, PRR36, WAC, KPNA6, LRIG2, FAHD2A, PRC1, PCK2, NDUFB1, MATN3, FAM13A, CIB4, GRIN3A, CCDC192, GGA3, SMG9, MAP3K10, AMDHD1, COQ8A, ANKRD9, GNE, CSKMT, CYP4F3, SBSN,
NACA, USP45, ENPP3, CYP26A1, CAMK2B, PCDH10, CNTLN, MTTP, KDELR3, ORC4, TPBGL, MTMR12, MYO16, ARHGEF12, VPS37A, DYNLT3, TJAP1, RHOT1, LYSMD3, GOLGA7B, PRRG4, BAP1, SAAL1, BUD31, ZNF273,
SPPL2C, MYB, IL13RA1, CDH17, BIN2, ACP6, CCNY, FILIP1L, DOCK10, CHFR, TMEM132A, RUFY4, CPT2, IL17RD, RPS18, FBXL16, WDFY4, TMEM208, MYEF2, PSPN, CAND2, MTSS2, BRF2, ZNF444, IGSF9B,
SBK2, PELI1, ZBTB8B, DCPH1, TAF4B, POLR3K, MEIOB, PLEKHG5, IFFO2, KLHL14, NTAQ1, HLA-DOA, ATP6V0A4, ESCO1, ARPC5L, SYT1, MEAF6, PABPN1, IZUMO1, PPP5C, AFAP1, POU3F2, DHCR24, RAP1GAP, CLSTN1,
NDUFAF7, LARGE2, VSIG8, DNAJC25, FAU, CTPS1, SORD, GTF2IRD2B, TMEM139, MRPL19, FAM199X, SLC26A9, ABCG2, SMC5, HIBCH, PTPN7, IRS2, TTC32, STEAP1B, IQGAP3, SMC1B, UBC, ING3, PHACTR3, RNF181,
OSTF1, GABRG3, HMGA2, NOMO3, MNX1, TBX2, LRPPRC, EML5, LURAP1, PRR14, CEP95, DPY19L3, PYROXD1, UNC79, P2RY6, SDC2, LTO1, PDS5B, HOXD13, RTEL1, CACNG8, FBL, SUPT5H, HSPA2, DPM2,
MROH8, PCNP, IL11RA, ERAL1, PGS1, RPS6KA3, FAM241A, C14orf119, HCFC2, ADGRA3, BICRA, ASXL3, RPL13A, GALNT7, AZIN2, RPS9, ZNF260, MRPS30, KRCC1, GOLGA3, USP11, OPRL1, COX4I1, IRF2BP1, NECTIN3,
SMIM30, MAP3K11, SNRPE, EDC4, FSIP2, HHIPL1, DRD1, LATS1, XXYLT1, MRPL53, EFNA3, ACE, KANSL3, EDN3, TIMM8B, TMEM64, FRMPD1, MSH6, NQO2, GPRIN1, PDXK, TMEM250, MED20, DNAJC4, ST13,
YY1AP1, XPO1, ANKZF1, POU3F1, ANKRD6, MPP3, MYH3, MARK3, GGNBP2, RYK, PDSS2, CEACAM4, PFKP, SERP1, BMPER, HOXA7, KREMEN2, MCOLN2, ROM1, PDHA1, TTLL11, TGS1, PIEZO1, NUP160, LINGO1,
BTK, KCTD6, CDC16, TMEM42, MYORG, AVPR1A, CCDC88A, SLC46A3, RAD54L, SLC39A3, RFC5, MAGEH1, IPO5, MAP3K21, ARMC8, GORASP1, DCAF5, SYNPO2L, LNPEP, ATP13A3, TCAF2C, ATP2B1, SLC68A1, NRIP3, EVX1,
SCGB2B2, RASSF6, SLC36A1, DLG1, KCNS2, B4GALT6, ADAM15, PSMA2, KDM6B, MLYCD, PSMG2, SUMF2, PRKD3, CCND3, MANEA, BARHL2, SULT6B1, DIPK2A, LMBR1, TRAV3, TFR2, TJP1, OTUB1, SEMA3A, NDUFB6,
NDUFAF2, ACVR1B, TANGO2, TMEM238, B9D1, RAB25, CTDSP2, ZCCHC2, CDC42BPA, FHOD3, FAM131C, MBP, NUP155, CFAP299, EIF2D, PLEKHM2, ORMDL1, HLA-DMA, SMIM26, PUSL1, SYT16, JAK3, PEX19, MICOS13, ZUP1,
RRAD, SCARF2, C1QL2, ARL5C, PADI6, USP2, NCOA2, ABHD14B, CD37, OTUD7B, ITGAL, PROS1, DCDC2C, NOA1, ZSWIM1, PBLD, RFT1, PNPLA5, TMEM183A, LMO4, SH3BP5, C1QTNF1, NPY2R, GSTM2, STIM2,
RIPPLY2, EFNB3, IGFL4, TRIT1, TMEM91, PRR15, CRTAM, DOK1, GFM1, MFNG, SEPTIN3, CELF4, STK31, WSCD1, USF3, ARFGAP1, MRS2, PRKAR1B, ACP7, NINJ1, PXN, MRPS5, WARS1, MRNIP, SCD,
LCP1, KLK5, TMTC3, NLRC5, AQP7, GPR162, BDP1, HIPK3, AHSA1, CAPN12, MAST1, ISG20L2, KLF5, ATP2B3, IQCF6, SELENOP, RBBP5, TECPR1, ZNF565, SLCO2B1, TMEM184C, DRC3, TSPO, TACR1, EXOC3,
MBD6, MARS2, CYB5R1, TLE6, MORN4, MYCL, SV2B, SCGB1D2, CISD1, ST3GAL5, SERTM1, RPL7A, FAM20A, GRAMD1B, KBTBD11, PLEKHH1, SLCO3A1, CAPN15, LBH, SAV1, RPS25, TMC1, ZNF546, ZNF490, PHF20,
PTER, CCDC148, ERI3, OCIAD2, DPH2, NHERF2, ID2, CYP3A43, LRRN4, PEA15, MTCH1, SLC9B1, PLSCR1, EMC8, XPNPEP1, HSD11B2, HIPK1, STX16-NPEPL1, GPRC5A, CNTROB, MORF4L2, PPA1, ZNF24, STK35, GPATCH2,
TMEM171, EFL1, PIAS2, SHH, CIAO2B, CFAP69, PLPPR3, PIGV, NAA15, SHANK2, MYEOV, UBL7, ZNF628, DCT, NADSYN1, GRN, SURF2, KCNE5, GATD3B, EXOSC2, SBF2, GOLM2, POLR3B, ACSS1, PLAT,
TLCD2, MACO1, RENBP, DNAJC28, GATD3, SYCE3, HACL1, LRAT, PGGHG, C1orf50, EDF1, CBL, P4HB, RHEB, CHCHD4, MUC6, ADAM8, AMMECR1L, HDAC2, LCK, ZNF410, UPP2, ABCB8, VPS11, MTX2,
IL6R, TSC22D1, ENOSF1, MANF, TSPAN1, ZNF135, ACOT6, TSPAN5, NT5E, ARL4D, NFAT5, CMTM6, RHOH, TMEM154, SAR1B, PTPN4, PLEC, KCNQ4, STX3, ZNF419, SOHLH1, KIFC1, H2AX, WDR26, TOR1B,
FUT8, PLXNB2, ADAMTS14, SGCA, DHRS2, GPR25, GRK5, DCAF11, SRRM1, SMIM10L2B, PKN1, GNAL, CACNB4, CSRP1, C19orf85, DNAH11, ARHGAP20, NDUFB2, CCL16, TXNDC15, SOAT1, RPA2, SLC25A45, FBXO3, KRTAP5-8,
GCDH, MDGA1, STXBP3, TRIM6-TRIM34, PLPP4, CDK5RAP1, VWDE, RILP, ATP6V1B1, HSPE1-MOB4, GIPR, SAFB, DDX10, TRIR, ANXA6, NUDT5, MUC2, RPS27L, BEND7, CA4, RAD9B, CDAN1, ALKBH2, LIF, BCS1L,
ATP5PD, PHYHIPL, GOSR2, CRTC1, P2RX7, LPAR6, SLC7A8, RAB5A, LITAF, SRR, CTNNA1, MGLL, PHF14, GPN1, PRTG, AGO2, CSNK1G1, PMVK, CHCT1, YDJC, IFI6, HCRTR1, SETD2, LCTL, KIAA2013,
THOC1, SLC15A4, ATP23, CABP1, FAM124A, ABCA7, GAPDH, LSS, PPP1R3G, YJU2B, PTH2, BTBD7, CDK2, NIF3L1, CCDC106, KLHL23, PRAF2, RSRC1, FGF23, ARHGEF39, SVBP, SCARB1, SOD3, ARPIN, THAP6,
POGLUT1, FOXJ2, GCLC, TPM2, CADPS2, TMPRSS4, HSPA12B, TIE1, MBLAC1, RPL37, PRELP, TMEM278, NUDT6, SARM1, ISG15, FBXO15, MISFA, PPP1R21, B3GALNT1, PPP1R16B, SIAH2, PPP1R13B, NCOA6, PDK1, FIBP,
ACTR3B, RIMKLB, BSN, STARD3, WDR81, METAP1D, FSCN2, SNX22, C2orf78, CASQ1, PHRF1, PAQR8, TARBP1, OXLD1, NELFCD, SLC38A9, RALGDS, KLF15, CHRNA5, CHST7, PTK2B, RAPGEF5, AFTPH, ZNF845, USP49,
EML6, TTI2, MSL2, MAZ, DRC10, ARHGAP42, WDR73, KLK13, TIMM44, PAK3, MCM6, PGLS, NCKAP1L, SLC6A13, CDHR4, DRC1, CCDC59, DDX18, SSBP1, GGT7, GOLT1B, RNF208, NRARP, CEP78, NHSL3,
LAMC1, ZNF445, GID8, ARK2N, KCNB2, PGM5, MAFA, MYO3B, ARPIN-AP3S2, ZBBX, PDZD11, RRP7A, PLEKHJ1, RIMS3, FDXACB1, CYRIA, CCDC110, ZCCHC4, HDDC2, PHF24, SIKE1, IFT52, CCRL2, BECN1, NEK5,
P2RX5, CYB5R3, SH3GL2, MIMS1, CPZ, M6PR, HECTD1, GAB1, DPH1, EEF1B2, PLPPR4, MTR, KAT2B, H2BC11, PUS7, TRMT61B, PRIMPOL, HS3ST2, DAPK1, TRH, RPF2, CAPNS1, SLC35F6, TAX1BP1, FAM110C,
OPALIN, LSM6, SPATA2L, SMIM14, ZHX2, FEM1B, TP53I11, ENPP5, BRPF3, SAG, EPO, MAGOH, GIT1, NXPH4, ALPL, CHUK, OSCP1, RAB7B, FRK, SELENOI, TLCD3A, DACT1, GSTA2, TMEM267, ABHD16A,
CRAT, EIF3A, NOTCH1, PLIN2, GBP5, PLXNA3, CEP55, MAP3K15, MMP24, CYB5B, ARHGAP32, SRSF5, PDE4DIP, UBQLN4, NXT1, HSD17B8, ZC3H10, RNF19B, NDUFA3, UBASH3B, GK5, DTYMK, ERCC4, KCTD1, PITPNM2,
ZNF571, PHLDB1, DNAJC16, PHGDH, SLC5A2, CCDC167, AKAP5, RCN2, RYR3, PLCD4, CDS2, SLC25A51, PACS2, DNAH2, MANEAL, DZIP1, RNF125, ASS1, LPP, SFTA3, NFIB, RPL3, ADIPOR2, SDAD1, TAS1R1,
NAPEPLD, ODF2, SKAP1, FSCN1, ELN, CEACAM21, ZNF428, SOCS4, TFPI2, RNPS1, LRRC10B, HAUS4, DNAJC1, DDIT4, RPL36, ZNF346, RNF114, MSRA, FEZF1, ZDHHC13, CCPG1, EWSR1, ZNF181, HLA-B, TGFBR1,
SOX7, TNRC6A, PBX4, ZNF501, PRKD2, BBLN, B4GALNT3, ISG20, TOMM40, PRRT2, TMEM141, SNIP1, YAF2, ITCH, RBM48, OMP, IL1RAP, DLG4, HYCC2, FZD4, MAPKBP1, KCNK4, CLPSL2, WASF3, FREM2,
TRIM7, MKI67, TRIM23, GPD2, MARCHF5, HAUS5, ARMC6, NSFL1C, CLIP4, PCGF1, KCNQ2, LNPK, S100A2, USP33, SERPIND1, EIF4E3, SPOPL, MMP11, LMTK1, CFAP73, NAMPT, ZNF594, EIF3M, TMEM9B, KLC1,
CAT, BLTP3A, CMTM2, IRF8, SLC17A7, SGPP2, SETMAR, UBE2D2, DAG1, GGCT, MORC4, SP100, NRBP1, NKAIN1, RAB26, HOMEZ, LENG8, HOXC4, CXADR, RMC1, TRO, TNNI3, PBRM1, RNF141, CYP2U1,
TSC22D3, CPSF3, SOD1, EHD3, SRBD1, MFSD6, IDH2, AURKAIP1, TKFC, HMGN5, LRRC41, LMO1, MAPKAPK3, SLC25A29, BOC, AREL1, FZD8, WBP2, SEC24B, PCLAF, SUSD6, MTCL2, NPTX1, EPS15, RNF11,
CCZ1, PPP3R2, ZBTB2, LOC102723971, BCR, INPP5F, TRIM50, DENND2C, TRIM9, MYO7B, PFDN6, KIRREL3, CCZ1B, SLC60A1, NUDT3, SIVA1, BCCIP, PTGFRN, HUNK, CEP164, FGF19, FNTA, PPIH, GHRHR, STARD9,
SOAT2, AGAP5, TMEM237, NFYB, TESPA1, LYRM9, CADPS, CEACAM1, SMU1, ANGPTL7, SUDS3, VPS8, DGKQ, SMC3, SEMA4F, NFIA, BCL11A, RING1, SEMA3E, CTNNA2, FLI1, SELL, PGAP1, TOB2, HDC,
CNNM3, EED, FOXJ3, ICE2, KEAP1, ANKRD34A, PBX2, CCDC14, KLHL12, PMEL, GTF2F2, ANAPC16, METTL13, KITLG, HOXD12, HOPX, CCNE2, SCN1B, PLAAT5, THSD4, MIER2, GOLGA5, SMYD4, CD47, SNN,
HAUS3, SCAF1, HDAC7, TMEM65, BRSK1, SPG21, IMPDH2, C12orf60, ESRRA, NDUFAF8, C1QB, KCND2, SLAIN1, TMEM59, LMAN2, APLNR, ZNF708, CGB7, SUPT4H1, IKZF5, ZNF839, VWA5B2, PPP1R14A, IL15, OXNAD1,
NUP54, UIMC1, ADGRA1, UCHL3, SIGLEC10, TBC1D2B, H2AC12, CCP110, MRPS18C, NBPF19, HERPUD1, KMT2C, EIF2B4, NPEPL1, AGPAT1, STATH, PFKM, ADTRP, ACADM, PLRG1, SLC25A6, RINL, PPP2R5A, RBBP8, SRP14,
ARID3B, DNAAF6, EFEMP2, COQ7, SCOC, GDAP1, MEIS1, DEFB1, MMRN2, HADHA, SARDH, SSC4D, WHAMM, MYO9A, PHACTR4, NR1H4, COMMD7, H2AC20, RPS6, PTGR1, TRDMT1, RAC3, DHRS9, BUD13, NLRX1,
RBPMS, ACTRT3, ZNF174, DMRTA1, ABHD17C, FSD1L, SEMA4A, EXOC1, PTEN, USP28, NCR3, PALM, MRPL52, ERP44, PHF11, MAIP1, ZMYM6, IGF1, SLC24A4, GRB2, IBTK, TMEM38B, PIWIL3, RXFP4, CTC1,
VOPP1, FXYD5, SAMD13, G3BP1, AGFG1, ZNF530, MGAM2, ANGPT4, DIO1, NTNG1, SPPL3, SIAH1, CRABP2, CD274, MARCHF1, ZNF738, MCAM, NABP2, FBXO11, ZNF318, CCL13, MLLT10, SNX10, TP53INP2, LRSAM1,
WIPF1, AP2S1, PRKAG1, AGPAT3, TBC1D2, WWC3, MAGI2, FAM117B, IFT81, NEUROD4, GFI1, DIRAS1, SMPDL3B, PPP2R2C, SERINC2, SHMT1, CDHR5, CCHCR1, CPA1, TUT4, PARP10, TRMT10A, KASH5, UFSP1, CRLS1,
CALHM3, PRR3, ZNF711, TERF1, PWWP3A, PLG, TATDN2, PANO1, PIH1D2, C18orf54, PLEKHA4, MAN2B2, FAM227B, UCK1, GTF3C3, CAP2, PEX12, MID2, SKAP2, CYP27C1, NUP205, NUDT12, COA5, PRMT2IP, TMEM14A,
DPCD, RBBP7, CEP131, SRGAP1, SCRN2, KIAA0319, ASPH, SCN7A, REXO1, CCDC28A-AS1, ZNF607, KLHL7, IL6, KCNJ2, PDP1, TNFAIP8, MMUT, YARS2, CRIPTO, TFF1, LZTS2, ABHD13, RFK, CHTOP, BBS7,
HID1, MYL11, PPP2CB, KANTR, MR1, TTC7A, BTN2A1, CEMIP, YPEL4, OSER1, OSTN, PLXND1, DAPK3, ZNF506, TAFA4, PSMG4, DECR1, PATL1, TWIST2, VPS13B, TSPYL4, FGFRL1, C9orf40, UBE2R2, TSPAN8,
CASKIN2, JPH3, DMRT3, KCTD14, CLTC, MRM3, CFAP221, IFT25, RANBP17, STAM, TPD52, RPL29, RPL23, STAC3, CFAP119, C2CD3, SLC4A2, IGLV4-3, MSI1, ATF3, RMDN1, TSEN15, AFF4, GSTA3, FAM86C1P,
REXO4, TOMM6, ANKRD66, ESPN, C1orf94, TCF12, MTFMT, CREB3, CAPN1, STARD3NL, TEDC1, PSMB2, VNN2, SPTBN4, NUDT16L1, UFL1, EIF2S1, AEBP1, FAM3D, ORC3, ORAI3, PTPN3, IL4R, AK7, ADAMTS3,
RNF187, POM121, FAM228A, MAT1A, LIMS1, BRCA2, PSMB5, RCC1, RGCC, HNRNPH3, PTPRN, ANO2, ANKRD46, CYRIB, EMC3, EPB41L4B, CFAP70, CUTC, NCKAP5L, PIGP, PLCG2, ZNF44, PEX10, MYT1L, HMGCS1,
CA2, SLC27A2, DAB2, YJU2, SEMA3C, APOO, CCER1, ZNF121, RNF126, PURG, ARID5A, SLC4A4, GPSM1, TMEM147, RNASEK, SIM1, TRIM71, ADRB3, PAPLN, PPWD1, CYP39A1, ACTR1A, DNAJC3, NCBP1, CSRP2,
ZMIZ1, DCUN1D2, URI1, THY1, NDUFAF6, POLR1A, GADD45A, ELMO2, DNAJC14, DOP1A, PNKP, CAMK2N1, POLR2G, MORC3, PROM1, CNTN2, TMEM68, KCNA3, RNASE11, NMRK1, ANXA4, NHLH1, CYTH1, VSIG2, AFDN,
NTM, GLT8D1, POFUT2, AKR1B1, TDRP, OFD1, DNER, OLFM1, NTPCR, MYPOP, PCDHAC1, ROPN1, SMIM24, KARS1, IQCB1, BEX2, LCE3A, TBC1D10B, ZNF804B, FIGN, ALDH1L1, CDK3, PTPN11, RPE, NDUFA6,
PDE8A, RPS21, DLG2, DAB1, MIX23, PPDPF, ZDBF2, DNAAF5, RPAP1, UPK1B, ARNT, RNF7, POLR2A, TIAL1, UNC50, GNLY, OGFRL1, RBM34, TMEM191C, MARCHF4, ZNF516, SMOX, SPRED3, DNAH14, LCE1E,
NAGLU, SCGN, GLT8D2, IL2RB, RAB28, TBX10, PRR27, EXOG, ELOVL3, CASP10, PLAC8, THEM4, PRPF38A, ANKRD33B, SPO11, ZFAND1, UQCC6, LBR, PPIC, CIB1, TINAGL1, DCAF16, TMEM254, RHOJ, DHX15,
PRCC, LOXL3, LYPD6B, BRINP3, PRR12, CFAP57, ILDR1, VGF, VAMP1, GLMP, BSPRY, NMNAT1, NUDCD2, DSG2, WNT9B, UBE2D3, HS3ST5, RIOK3, EXOC4, PPM1D, MAPT, CRYZL1, GRSF1, EPC2, NUF2,
FIG4, LPAR2, VARS2, ZNF234, HMCES, PCDH17, R3HCC1, FBXW8, RARS2, TLNRD1, NFE2L2, PADI2, FZR1, FGF5, RGS3, THRB, TLE5, TBL1X, ASH1L, TMT1B, TLE4, FABP5, ANKRD20A3P, IER2, TEF,
DNAI4, RASSF4, IFT38, CHAC1, MRAS, ASAP2, CTNNB1, COG1, ZFPM1, DAPK2, LKAAEAR1, FAM168B, GALNT14, LIG1, MAK16, NELFA, FANCG, OR6N2, NPDC1, CASD1, TRIM72, ARPC1A, FBXL20, UCK2, SCAMP4,
TXN, TNFRSF1B, IGSF1, CUZD1, ADAM9, CLDN15, DMAC2L, COPA, ATR, TPRG1L, GABRA6, SLC6A20, ZNRF2, ZBED1, CRYAB, PSMA5, TIGD2, SP1, CETP, ITGA2, SNTG1, NCOA5, PYGL, TEX19, ELP6,
GRAMD2B, PELI3, ILF3, DIDO1, LEPROT, DPP9, PCNX3, ANKRD49, PKD1, INA, APEX1, OR9A4, PAIP2, TMEM160, ITGA7, RNF213, OLA1, ZMYND15, BLVRB, TEAD1, AP2A1, IGF2BP3, CANX, KHDC4, BRICD5,
NT5C1A, CTSC, MAGEC2, PTGS1, CIITA, HSPA6, MRPS34, CAPN14, ZNF696, ITSN1, OTUD5, HS3ST6, SET, ATXN7L2, CCNO, CDC40, RABGGTA, MED23, EZR, DNTTIP2, ZDHHC17, HOMER1, DAGLB, UPK1A, GMPR,
PLXNA2, C14orf132, KIF1A, GTF2B, ERH, CIB2, RCOR3, CAVIN2, MFGE8, HAL, ZNF888, SLC4A1AP, LMNB2, LILRB4, ZNF614, GABRB3, ZER1, MTMR9, SP3, TOMM7, CREBL2, KCTD16, VARS1, H2BC5, CLASP1,
PKP2, DNMT1, SYF2, L2HGDH, SLC52A3, TRIM56, GPR18, FMO5, PTMS, TMEM253, ZBTB5, CHMP6, IQCK, ERCC6L, UBA52, PER3, PASK, EIF5, SDC1, SLC39A9, CD99L2, ATP6AP1, KCNJ5-AS1, NFKB1, HOOK1,
GTF2H3, BMI1, LRBA, ALAS1, CCL2, MIPEP, CAPN10, SUGP2, TMEM60, NT5DC3, PPP1CB, EXD2, DERPC, ZNF560, ZNF391, KLF17, NEDD8-MDP1, MCM7, TGFB1I1, VWA7, TMEM51, STK11, ZBTB37, IRF2, KTN1,
EDRF1, RHOT2, CDC37, EMILIN1, DNAJB9, POFUT1, HYAL3, EEF1AKMT2, DENR, LYNX1, CYTH4, TMEM125, DIMT1, TRUB2, CDC42SE1, AQR, COL11A1, TBXAS1, INSM1, CXXC5, AKR1D1, RGS7BP, ST8SIA2, EPHA4, OSBPL8,
ITGB3BP, HACD3, VPS35L, IDO2, LAMA5, PPCDC, VXN, RPL13, YBX1, CHRNA7, SPINK2, ENTPD7, HGS, PCBP4, BDNF, SLC38A3, TDP1, TRPM1, IMPDH1, BBS4, TDG, C1orf54, TSPAN32, UBR2, CNPPD1,
HELZ2, YAE1, RAD52, MRRF, SMPD3, CIMIP6, POLR2K, GNA15, JAK1, POP7, OLFML2B, KIAA1328, LRTOMT, CRB2, PFDN4, SPDYA, WTAP, NUFIP2, TMEM204, PGD, CASC3, MERTK, C7orf25, LYSMD1, PNPLA1,
CTSK, USE1, IFTAP, MBTPS1, COL4A4, KLK11, ZNF491, LSM5, AGBL2, BRINP2, SLC36A2, PEX13, DYNC2H1, HELLS, CCDC102B, COPS4, CEP44, SPATS2, DDI2, NUP107, TMEM209, ABCC3, TECTB, SSBP2, MAP4,
ASB8, GABPA, USP39, PMPCB, STOX1, SLC10A4, SGO1, RIBC2, API5, DNAH12, PDE9A, CRYZ, LPAR1, MTPAP, DPP8, ZSCAN29, NECTIN1, VPS36, ROBO4, GPR17, TMCO2, TMEM33, GPHN, IFNAR2, EYA3,
POLR1C, TRNAU1AP, NRG4, LSG1, LRCH4, WDR83OS, EEF1AKMT3, MKRN1, AHCYL1, R3HDM4, TUBA4B, ZNF382, CSPP1, KCTD5, FGFR4, CYP17A1, PDCD6, CAST, BUB1B, SHROOM1, AZIN1, AGBL3, ZNF625-ZNF20, PCDHGA3, DBF4,
CSF1, HMGXB4, ZNF813, KIRREL2, TOMM34, KLF14, TLE3, TIMM10, ATP6V1H, PIM1, DENND5B, TPST1, CPT1B, SAMD14, KATNAL2, TAF10, WDR37, GH2, RWDD2A, TAOK3, LHX3, ROR2, METTL4, APTX, ANO8,
POLR3GL, ST8SIA5, CARNS1, UBXN1, ZFP69B, ZNF75D, STPG1, LDOC1, XRCC1, GJC1, NPR3, COX6B1, NUDC, ANO3, CCT5, NAA30, ADAP1, ZGRF1, ZNF700, PLCXD2, AXDND1, LOC400499, AMY2B, CCDC71L, IGSF11,
SLC35F5, IFIT1B, SELENON, OSBPL1A, GALNT10, DSC1, TAF12, EXOC3L1, PPA2, NRXN2, MOCS2, AIRE, ERN1, GUCA2A, PIAS3, RHOA, BAHD1, HTD2, SFRP4, MT4, STX16, CNDP2, HMCN2, HS3ST1, SLC7A2,
FAM133B, EDARADD, ST3GAL6, MYL10, XRCC2, COP1, SNRNP25, TMEM179B, SLC25A40, SEPTIN6, QTGAL, DNAJC7, MCM3AP, NBPF3, BCL11B, PRDM16, ALAD, RAB17, MEI1, ITIH3, KIDINS220, ACOT9, AP1B1, LY6G6E, CKAP2,
CDK18, CRYBG3, CBR1, CACNG4, CCDC86, COX17, SULT2B1, DOCK11, MIOX, IFI35, STAC, ANKRD17, SAP18, ST20, ZFHX4, ZNF326, SEMA6C, DYRK2, E2F2, ISM2, ATP1B3, CS, AKT1, PEBP1, PER2,
PTBP3, SPAG16, ARHGAP25, TUBB, MYH10, COLEC11, TMEM212, SLC35E2A, SACK1F, ZCCHC17, BCDIN3D, DNAJC13, CENPA, SMS, MAP1LC3B2, BCKDHA, PFDN5, TTC9B, ZNF582, SECISBP2, VTN, GLP1R, DYNLL2, UBE2L5, ITPRID2,
POLL, PAPSS1, GMPR2, TBCC, BTF3L4, UBE2I, SEL1L3, TPP1, TMED8, KEL, LYAR, BRD10, TSC2, SULF1, CFAP58, EMX1, FAAP20, DYNLRB1, SFXN3, ANKRD12, LRFN3, NCR3LG1, AMIGO3, PRPF18, MON1B,
TPI1, HEXB, TM9SF2, H2BC17, ZBTB47, ITGB1, RAD51B, ZNF282, CLNS1A, HSPB1, FOXO4, IKZF3, SFXN5, PPARD, CTDSP1, STXBP4, VIRMA, NINL, C6orf132, ANGPTL8, UBB, ALK, FPGS, ANKRD34B, TPX2,
KDM4A, FBXO47, ZDHHC14, NPM1, MRPL36, SUMO1, ARAF, FGFBP3, ZBTB48, BPIFB1, SLC16A1, FBXO27, ATP6V1E1, STK10, MAP3K7CL, GPR157, IGLL5, AIRIM, CADM1, ITGA6, ZSWIM7, WDR6, CLHC1, NR2C2, XKRX,
LPO, WWC2, PARP9, ANXA7, RILPL1, KIF2A, SPACA9, LMO7, CD82, RPGRIP1L, BCL7B, PTP4A3, YWHAB, HECTD2, PTGES, EPHA2, MAGEB18, YOD1, SREBF1, ALDH9A1, FAM162A, HCN2, YEATS4, ALG11, CXCR6,
ADGRL3, FAM151B, JAG1, TF, HSPB8, PAIP1, CHAF1A, COG7, SCP2, SMIM7, IL18R1, LRRTM4, CARINH, CD86, AP2B1, RYR2, CNGA4, STON1, QPCTL, PXK, ZBTB17, KANK1, CPNE7, RASGRP3, ALG3,
OGDHL, NDUFB4, COMMD5, ABHD4, AMH, ACAP2, BOLA1, TRBV2, BIN3, CACNG5, LZTS3, MPHOSPH8, BAZ2A, SLC9A2, TOP1MT, YME1L1, KCTD7, GATA4, METAP1, SLC9D1, SLC19A3, GPAT4, CCDC138, MIS18A, ZNF30,
NABP1, OSGIN1, NR2F2, TRBJ1-2, ZNF776, SMAGP, MAFF, UBALD2, GABPB2, A2M, PSMC3IP, ZNF33B, HADH, GALNT3, PLK5, DHRS4, RGP1, ZNF34, UBL3, RALB, TUBB4B, TBC1D10A, CCAR2, HSDL1, GDAP1L1,
ANO1, SNAI1, GNAQ, ZNF286B, ST7, PRRT4, EDEM2, GPR155, PPP2R2A, ZNF536, CTTNBP2, RAC2, AP5S1, ZNF219, C14orf93, CNPY4, MYMK, CPOX, APH1B, INSL6, TMEM190, MATR3, PPIB, PPP1R12B, ACADSB,
RANGAP1, TCEA1, KCNK1, IKZF4, HES2, EPHB2, LEP, CFAP144, RAB11A, ATP1B1, QDPR, NEU3, EXOC6B, RHPN1, PIK3C2B, ISL1, ARX, MAGEB1, SIPA1L1, CASP4, SEPSECS, DAAM2, DPH5, PROKR1, COPS8,
FAM78B, WDR13, TSLIG2, CD276, SOX17, GLUD1, FAM124B, CIP2A, CNTRL, ITGB8, FERMT1, DAO, ZNF497, G6PC3, ST7L, GTF2A1, USP30, CCDC102A, SYMPK, ADSS1, INF2, ATP8B4, BROX, ZNF146, ANKRD23,
MTFR2, RALY, C8G, SMIM29, CYP20A1, HR, SP140L, ORC1, PTP4A2, DEF8, MATCAP1, WDR83, ALS2, RRAGB, BAZ1A, ARSG, SLC45A4, PTPN1, WNT2, PRDM8, TTC3, PLBD2, FLYWCH2, FKBPL, NEFH,
ACSBG2, SEC61G, TTYH3, PLEKHG6, COMMD3-BMI1, RIDA, CREBBP, PCSK5, FCMR, C10orf53, ATF7, TIGD3, C1orf53, CCT4, ATP8A1, MBL2, GDF5-AS1, ART5, CHTF8, SLC25A25, CENPL, CD9, ZNF652, TRAF3IP3, NCK1,
HHAT, ARHGAP44, GLS2, MMACHC, SGO2, LHFPL7, ALDH2, UBTF, ERVMER34-1, RAB5IF, ERCC1, RASL11B, FABP2, INTS8, LGR6, TPM1, RAP2A, MCM10, EFTUD2, POP5, TSPAN9, CBX8, ATIC, SLC30A4, KAZN,
TMX3, RHOG, MZT2A, GIT2, PLXNB1, YBX3, CCDC188, DNPH1, ZGPAT, WDR86, DCTN5, MCUR1, SMAD1, PLXNB3, RNF44, CENPW, NVL, RYBP, DENND1A, APEX2, DNAAF8, ADAMTSL4, GNG5, IGSF23, COX11,
ICAM2, EPS15L1, DYNC2I2, CFAP45, ATP5MC1, SAT1, ANGPTL2, KIF17, THNSL1, PHC2, ZNF431, ZFP42, RNF26, TRAPPC11, RXYLT1, SNX13, HIPK2, IRF6, ATP6V1G1, RBM17, PPP4C, DNAJA1, GNA14, ARHGAP45, KLHL21,
CEP97, KLF13, TACO1, ENY2, DCAF4, CYP26B1, RIOK2, TMEM40, TMEM134, ARHGEF18, AMMECR1, QARS1, ALG10, ENDOV, GRIFIN, SLAIN2, PARP3, RPL31, SUPT7L, DVL2, TBL1XR1, MB21D2, LYL1, CBLC, NUP153,
PDCD2, EREG, GARIN5A, LAD1, CCDC74B, SMPD1, VMP1, ALG10B, CRTC3, PNN, MYO1F, MEN1, TSPAN31, RNF149, CFL2, TENM3, LBHD2, WDR11, ZNF486, CA11, PXYLP1, SMIM36, IKBKG, KRT80, SFRP2,
SOCS2, BUB3, GGPS1, UQCC5, ZNF43, SGMS1, SKA1, UMAD1, QTRT1, CXCL2, PRKCE, ARHGEF17, HASPIN, MELK, POLR1F, RTBDN, RPL39L, CSNK1G2, CCDC66, SPRING, FKSG59, SSH2, ABCC11, PIP4K2B, TXLNA,
PSMB3, ZNF784, SLC3A2, RRP9, PTTG1IP, FKBP15, ARSK, INS-IGF2, CCDC87, SRP68, GLI1, B3GALNT2, NR1H3, DBNDD2, DCTN4, ATP5MF, RBM15B, HS3ST3A1, NTSR1, SLC25A3, UBXN4, TCF20, ETFB, KRT81, STAT3,
OGDH, KCMF1, SEPTIN5, FOXO1, TRIM3, PRMT9, TMEM52, ELOC, RBM12, SLC15A2, P2RX4, TRIM6, OAS3, PPP6R2, COL9A3, SLC40A1, IRF9, UNC119B, ATP7B, AGTPBP1, SUSD4, DCTN3, NUPR1, HEG1, HMOX2,
CDK11B, NT5C3A, GTF3C1, FRS3, HOXC5, DDIT3, MTERF1, COPS6, TRAF6, SPSB4, RPL18, GANAB, PDE5A, COL6A3, DLAT, ATP6V0E2, ZSCAN22, TET3, ABCF3, AGO1, POM121L2, SUGCT, RCAN3, SYT15, TRPC3,
PIGN, SSRP1, ZBTB4, DAND5, TM4SF1, MED28, P4HA1, RPL14, KHNYN, CHURC1, ZNF600, SERPINA6, GRM7, PIN1, NDRG3, PTAFR, ECI1, PRMT2, EXOC3L2, RELA, SOS2, TIMP1, RTN4, BCL3, XIRP1,
TMEM138, SOCS3, TNFAIP2, TM2D1, ATP6V0E1, ODAD4, LYPD6, DPYSL4, TMEM8B, WNT8A, CLSPN, CDKN2D, FAM228B, SIX3, SNAI2, GOT1, MTMR11, ARL6IP1, MCM5, ARHGDIA, GRID2IP, HSPA14, HMBS, MMP24OS, FABP1,
RASSF9, MARCHF9, ITPRIPL2, ZNF235, ERGIC3, LCA5L, GOLIM4, AMIGO2, TM7SF2, ARFGEF3, FOXM1, SKIC2, DOCK9, TMEM185A, ANO6, RAB42, SCYL2, PAX2, KPNA4, DNAJC30, NFYA, RTF1, ZFYVE26, EMC2, HOXB2,
TTLL13, GOLGA1, S100A7, SYT3, VAPA, DNAJC27, PDZRN4, TLCD3B, NDFIP1, CNKSR3, CTTN, JPT1, NCOA7, PELO, ZNF649, PALM2AKAP2, PGF, TMEM14B, SPATA32, CHRNE, LRRIQ3, PARVB, EIF1B, GNG2, LRRC15,
WDR19, CD53, NRG2, VCF1, FAM110D, HACD1, CCAR1, WDR64, ARMC12, RGS12, MXI1, GNAZ, RDH8, STAMBP, NCF2, RARA, CHD9, HSBP1L1, E2F1, GHR, PSMD5, PARP8, YPEL1, TMEM198, CCNJ,
DNAJB4, SLC25A13, PTH1R, NATD1, ZBTB43, THTPA, SEPTIN4, ARID5B, CLSTN2, TMBIM1, TNFRSF10D, SDF4, PLEKHM3, OTOG, ANO7, PRPF8, MLKL, MGME1, NIBAN3, TMEM132B, MAN2C1, GEMIN5, SIGLEC11, ZNF18, TSG101,
RBFOX1, ENTPD5, ZNF230, OST4, HLCS, CCSAP, HSPA9, ESRRB, PCGF5, IP6K2, PARD6G, ASPNAT, WDR91, NR0B2, DNM1, MAP4K2, SIRT1, SPTBN5, WDR54, PPP5D1P, TOPORS, ADAM17, HMGXB3, LNX2, NAT9,
FBXO4, BCKDHB, APP, CPNE2, DNAL1, EOGT, PSEN1, MTG1, TWF1, SLC27A5, SORBS2, NMNAT2, ZNF786, TMPRSS3, RCBTB1, NREP, NMD3, NTF4, APBA3, CLDN7, TRIM24, ZNF33A, NHS, LTB, ZNF646,
C8orf82, NAB1, TAF11, PSMD2, IL17RC, BRCC3, TCF19, CA7, ST6GALNAC5, RAB2B, ZNF107, ZNF226, CUL2, DENND10, NHSL2, SCN9A, JPH1, SAMD8, ARHGAP21, RAD50, AAAS, CRYBG1, GATB, ZAR1L, UNC5CL,
LRRC2, CLINT1, VASN, MARCHF3, STARD5, STX5, PIK3R6, ADNP2, PANK3, ALDOA, MDM2, TFAM, FOXK2, ABCA1, CAMSAP2, PLA2G2F, GRID2, UBXN2A, NIPAL3, VKORC1, IL10RB, TRIM38, CRIPT, ZNF709, GNGT2,
KLHL20, REEP6, METTL26, CLEC2D, TRPM7, ECT2, TMEM268, SRM, PSMB4, TUFM, IRF7, MAN1C1, PRKDC, PDIA5, SPAG1, DNAI1, HPS6, SSR1, DDC, DNTTIP1, TBCK, DENND6B, RAB37, PLEKHA2, PRR7,
RAB3A, OLFM3, LMLN, CHSY3, SHC4, VCPKMT, CABLES1, CAPRIN1, TIPIN, TMEM131, PRKCD, HOXD1, MTREX, RAE1, TMEM38A, ASTL, DNPEP, NOP53, LGMN, PLIN3, SLC66A1, CTSL, RPL34, PHF2, KCTD8,
LAPTM4A, PROCR, FOXP4, CDC34, TTPA, RRAGD, RNASE1, HADHB, EAF1, ATP9B, GPATCH8, GAB2, WNT1, DCTPP1, BCAP31, PPP3CC, PRICKLE4, MYO5C, DGCR6L, ELAPOR2, DNHD1, ACVR1C, SPIN4, NRCAM, PEAK3,
RAD54B, TBC1D14, PRSS36, ZDHHC12, ATP7A, ABR, CKAP5, REV1, C19orf25, PGBD5, PCMTD1, POLR3E, MRPL37, PYDC1, EFCAB12, UQCC2, NOMO2, SASH1, FAM169A, MDC1, TAF1B, DIABLO, DEPTOR, CNOT11, TSPAN12,
TMEM242, CEBPB, CUTA, ASGR2, GNB5, GALNT13, ZC2HC1A, MTF2, TRMT112, TBC1D13, TOP3B, GCKR, SAXO5, CIBAR1, NCAM1, CC2D1B, SHISA4, PEX16, TECR, LACTB2, EIF4G3, ACD, SHISA2, TIAM2, ABCB6
